Gene list: cGMP metabolic process (GO:0046068)
Species: Caenorhabditis elegans
Database: WormEnrichr library Coexpression Predicted GO Biological Process 2018
Set type: genes predicted for the term from their co-expression with genes already linked to it

Genes (200):
dop-3 bug-1 unc-14 ceh-24 ccb-1 gcy-18 cmk-1 trk-1 unc-25 cat-1 egl-2 unc-2 rbf-1 unc-77 pdfr-1 tbc-16 clip-1 cho-1 nmr-1 lgc-41 nhr-6 mec-4 klu-2 ubc-21 lgc-58
dop-5 tyra-3 mec-9 abts-3 gpa-7 cab-1 olrn-1 glc-3 cal-4 snt-3 che-3 egl-19 M03C11.1 unc-10 mgl-2 dop-1 tax-6 unc-31 gcy-23 cpna-4 snt-1 deg-3 unc-73 cwp-5 ptl-1
egl-3 unc-13 npr-28 mec-7 cca-1 unc-104 K09E9.4 egl-8 inpp-1 npr-4 gpa-2 marc-5 lron-14 gcy-32 snt-4 ncx-4 unc-16 gar-2 gpa-3 unc-64 acy-2 slo-2 sad-1 jnk-1 daf-38
osm-1 syd-1 acr-2 gcy-15 dgk-1 ift-139 egl-47 unc-17 tmc-1 lgc-56 gcy-8 mgl-3 glr-1 cdkl-1 lite-1 dop-2 gbb-2 cpna-5 dkf-2 sol-1 jph-1 pde-3 daf-37 ser-7 ckr-2
trp-2 rga-6 lgc-38 kcnl-2 kin-1 egl-21 irk-1 rab-3 gbb-1 lgc-39 lgc-50 slo-1 cdka-1 daf-7 mec-18 avr-14 sulp-1 plc-1 nca-2 snn-1 tag-180 unc-58 lgc-46 mec-1 F21D12.3
tig-2 sta-1 unc-36 camt-1 unc-18 nlp-14 hif-1 egl-10 lgc-30 scd-2 flp-1 lim-4 sbt-1 tom-1 glr-5 ser-3 lad-2 ptp-3 mps-1 gar-1 unc-9 rimb-1 glr-3 ida-1 unc-103
F10E7.9 aex-3 gpcp-1 kcc-2 amt-3 npr-27 npr-16 ubc-17 ser-2 pde-1 unc-41 flp-18 lin-14 unc-7 eat-4 npr-3 acy-1 che-12 dyn-1 unc-80 npr-18 mapk-15 unc-79 ckk-1 lgc-4
tbc-18 pde-4 trp-1 tpa-1 lgc-57 snet-1 flp-9 cha-1 tbc-8 gnrr-4 ncx-5 twk-43 acr-12 twk-17 F54C9.7 kvs-1 klu-1 amt-2 snt-7 grk-2 daf-5 madd-4 qui-1 mod-1 aat-5
